Organism: Rattus norvegicus
Source: miRDB v6.0
Method: targets predicted by MirTarget, scored from 50 to 100; a score above 80 is most likely real

Predicted targets, score 80 to 90 (22):
- Ankrd34a (ankyrin repeat domain 34A)
- Atp23 (ATP23 metallopeptidase and ATP synthase assembly factor homolog)
- Bcl2l11 (Bcl2-like 11)
- Bdnf (brain-derived neurotrophic factor)
- C4a (complement C4A (Rodgers blood group))
- C4b (complement C4B)
- Cdc42bpa (CDC42 binding protein kinase alpha)
- Dock11 (dedicator of cytokinesis 11)
- Gsdme (gasdermin E)
- Has3 (hyaluronan synthase 3)
- Klf11 (KLF transcription factor 11)
- Lpar2 (lysophosphatidic acid receptor 2)
- Map3k7 (mitogen activated protein kinase kinase kinase 7)
- Nr4a3 (nuclear receptor subfamily 4, group A, member 3)
- Rgs8 (regulator of G-protein signaling 8)
- Sdc1 (syndecan 1)
- Spag9 (sperm associated antigen 9)
- Tfcp2l1 (transcription factor CP2-like 1)
- Tnrc6b (trinucleotide repeat containing adaptor 6B)
- Trarg1 (trafficking regulator of GLUT4 (SLC2A4) 1)
- Zc3hav1 (zinc finger CCCH-type containing, antiviral 1)
- Zfp64 (zinc finger protein 64)

Predicted targets, score 90 to 100 (8):
- Clcc1 (chloride channel CLIC-like 1)
- E2f7 (E2F transcription factor 7)
- Ebf2 (EBF transcription factor 2)
- Lrrc55 (leucine rich repeat containing 55)
- Patl1 (PAT1 homolog 1, processing body mRNA decay factor)
- Rb1cc1 (RB1-inducible coiled-coil 1)
- Trim2 (tripartite motif-containing 2)
- Zfp110 (zinc finger protein 110)

microRNA: rno-miR-10a-5p
